USP13
Homo sapiens, miEAA, NPInter mature

microRNAs (7):
- hsa-miR-145-3p
- hsa-miR-4262
- hsa-miR-4312
- hsa-miR-466
- hsa-miR-508-3p
- hsa-miR-5195-3p
- hsa-miR-660-5p
